Organism: Homo sapiens
Source: Harmonizome dataset GO Biological Process Annotations 2015
Set type: biological process

Genes (376):
ECRG4, PSMB7, USP17L3, FBXL19, USP11, USP18, FBXO7, UHRF2, PSMC6, VPS28, ISG15, USP12, PSMD5, ECPAS, UBE2D3, UBA7, FBXO9, USP40, USP28, USP17L21, PSMD7, UBE2J2, WWP1, UBC, FBXO31,
FBXL7, PSMD1, NEDD4, DERL1, UBE4A, PSMB4, USP17L18, USP9X, USP42, PCNP, CDC26, UBXN8, TRIM13, USP8, FBXO5, UBE2D2, UBR1, MVB12B, CUL3, PSMF1, ITCH, UBR3, ZMPSTE24, UBE2K, ZSWIM9,
RNF6, TRIM9, UBE2H, UBE2D1, CCNF, ELOC, SELENOS, USP17L10, MAD2L1, USP24, USP16, RNF111, RAD23B, CIT, BAG6, RNF216, BTRC, ANAPC5, ARIH1, USP50, YOD1, WNT1, PSMD14, USP17L13, ANAPC11,
USP51, UBR5, SEC61B, SPOP, RBCK1, ANAPC7, CLOCK, UBE4B, RNF175, EXOSC2, CCNB1, CDK1, XBP1, PSMC2, DNAJB9, FBXW7, FBXL4, UBE2W, FBXO8, NFE2L2, BIRC2, USP47, PSMD3, WFS1, USP53,
ARRB1, UBE2J1, USP44, USP49, USP2, USP17L7, USP13, USP17L19, UBE3A, SDF2L1, PSMD12, USP17L22, STT3B, UBA52, USP4, PPP2CB, PSMB2, PSMA1, FBXW5, RBX1, RNF4, TOR1A, USP43, PSMD6, RNF126,
UFD1, KCTD10, FBXO45, SMURF2, VCP, CYLD, DTL, CHFR, PRKN, UBE2A, PSMB8, PNPT1, USP17L17, KAT5, SIAH3, UBXN2A, VPS4A, FBXO11, USP19, SQSTM1, USP21, RNF115, VPS37A, NEK2, PSMD8,
RPS27A, ANAPC2, NHLRC1, PCYOX1, PSME4, NPLOC4, RNF103, NEDD8, PSMA8, CUL4A, ANAPC4, UBE2L3, PSMC3, TMEM67, OS9, SIRT1, BFAR, SPOPL, FBXL15, FBXW11, UBE2G1, USP9Y, NSFL1C, PSME3, KCTD13,
COPS3, UBE2C, PSMD4, USP17L8, VPS4B, TRIM38, PSMD2, PSMB11, USP33, UCHL3, FBXL2, DERL2, STUB1, ANAPC10, CUL4B, EDEM3, USP14, CDC23, ERLIN2, RFFL, USP17L2, FBXO2, PSMC5, CDC34, PSMD11,
KLHL42, SEL1L, ERLIN1, USP54, FZR1, BAP1, USP32, UBR2, SYVN1, PSMA2, RAD23A, CUL2, FOXRED2, BUB3, UCHL1, SKP2, FBXO21, CDC27, UBB, RNF20, NUB1, CRBN, UBE2E1, ARRB2, FBXO22,
PSMA4, UBE2R2, UBXN2B, PSMC1, UBE2U, USP26, PSMB10, CACUL1, USP20, PCBP2, RNF121, ATXN3L, SMURF1, HSP90B1, DDB1, USP17L5, USP10, USP15, USP3, DIS3L2, CUL7, WWTR1, PSMC4, USP39, PSMA6,
PSMB3, RNF187, UCHL5, PSMB1, MVB12A, USP6, UBE2N, RHBDD1, AMFR, APC, PSME2, USP31, TRIM63, FBXL3, UBE2I, RNF168, PSMA5, TRPC4AP, RNF40, EDEM1, PSMD10, TBL1X, UBE2G2, AURKA, UBE2B,
UBD, USP36, PSMD13, USP35, TSG101, AGAP3, PLK1, PPP2R5C, KIF14, USP5, BUB1B, KLHL20, FBXW9, DDIT3, ERCC8, EXOSC3, AURKB, PML, UBE2L6, UBE2S, USP30, HSPA5, PSMA7, FBXW4, USP1,
FAF1, ATXN3, HECTD3, UBAP1, USP46, USP7, TBL1XR1, PSME1, DNAJC10, CDK2, DERL3, TTC3, UBXN11, RNF8, ZNRF1, CDC20, TGFB1I1, USP17L11, USP45, USP27X, ZNRF3, PSMA3, EXOSC9, USP29, LONP1,
RNF34, SIAH1, SIAH2, UBXN1, HERPUD1, CUL5, UBA1, USP17L4, TOPORS, USP34, CUL9, JKAMP, TOM1L1, EXOSC10, HDAC6, CUL1, FBXO6, USP17L12, USP17L20, USP25, PCYOX1L, USP37, MAN1B1, PTPN23, PINK1,
SIRT2, PSMD9, UBA6, USP17L1, MTA1, CDC16, FBXL12, USP48, USP38, FBXL5, BMAL1, PSMB9, WWP2, SKP1, PSMB5, RLIM, NEDD4L, FBXO4, TNFAIP1, PSMB6, RNF5, GSK3A, PTTG1, USP22, ANAPC1,
NDFIP1

Gene list: modification-dependent macromolecule catabolic process
The chemical reactions and pathways resulting in the breakdown of a macromolecule, initiated by covalent modification of the target molecule. (Gene Ontology, GO_0043632)
Link: http://amigo.geneontology.org/amigo/term/GO:0043632
